Organism: Homo sapiens
Source: miEAA, NPInter mature

microRNAs (8):
hsa-miR-200b-5p, hsa-miR-200c-3p, hsa-miR-300, hsa-miR-340-5p, hsa-miR-381-3p, hsa-miR-429, hsa-miR-495-3p, hsa-miR-5688

microRNA set: NONHSAG022380
